Gene list: Sulfurtransferase complex
Species: Homo sapiens
Database: Enrichr library Jensen COMPARTMENTS
Set type: proteins located in a subcellular compartment
Resource: http://compartments.jensenlab.org/

Genes (59):
ADH1A ADH1B ADH6 ADH7 AKR1C1 AMMECR1 AP1M2 AP2M1 ASZ1 CARS1 CARS2 CBS CDC25A CISD1 CTH CTU1 CTU2 DLL1 ELP3 FDX1 FES FXN GLRX3 HDX HSCB
IARS1 ISCU KLHL27 LYRM4 MBIP MNT MOCS1 MOCS2 MOCS3 MPST NDUFA2 NEMF NFS1 NME1-NME2 NME2 NRIP1 PHC3 PIGP PPIA RHCE RHD SDHB SMAD9 SNRPE SUFU
SUOX TMEM201 TST TXNIP UBA1 URM1 XPNPEP1 YBX1 YBX3
